# regulation of cell fate commitment (GO:0010453)

Organism: Caenorhabditis elegans
Source: WormEnrichr library GO Biological Process 2018
Set type: genes annotated to a Gene Ontology biological process

Genes (20):
bar-1, dpl-1, hop-1, lag-1, let-60, lin-1, lin-15A, lin-15B, lin-17, lin-26, lin-3, lin-39, lip-1, mab-5, mdt-29, npp-1, pop-1, pry-1, sel-7, sop-2
